# negative regulation of photoreceptor cell differentiation (GO:0046533)

Organism: Drosophila melanogaster
Source: FlyEnrichr library GO Biological Process GeneRIF Predicted zscore
Set type: genes predicted for the term from their co-expression with genes already linked to it

Genes (64):
Ada3, alpha-Cat, aph-1, atms, B-H2, borr, Bub3, Caf1-55, Cbp80, Cdk1, ci, CSN1b, CtBP, Ctps, CycC, Dcp-1, Dlish, Doc1, Doc2, Drice, dUTPase, ed, egg, Eogt, exd,
gammaTub23C, Grip75, HDAC1, HDAC3, Hel25E, Inx2, Inx3, ix, Kdm4A, kuk, Lac, mav, MRG15, mth, mTTF, pch2, pnut, PQBP1, r2d2, rump, Sce, Septin5, shg, sinu, SkpA,
slx1, smo, Snr1, Spc25, Su(fu), Su(H), Su(var)205, Tctp, tgo, tld, trn, Utx, wg, wls
